cardiac septum development
Mus musculus, miEAA, miRPathDB GO Biological process mature

microRNAs (7):
mmu-miR-125b-2-3p, mmu-miR-148a-3p, mmu-miR-148b-3p, mmu-miR-152-3p, mmu-miR-1960, mmu-miR-201-5p, mmu-miR-211-5p
